Organism: Schizosaccharomyces pombe
Source: Gene Ontology annotations
Aspect: biological process
Evidence codes: IBA biological aspect of ancestor; IEA electronic annotation; IMP mutant phenotype

Genes annotated directly (4):
- dbl3 (uncharacterized protein): involved in, IBA
- gcn2 (eIF2 alpha kinase Gcn2): involved in, IMP (happens during cellular response to amino acid starvation) PMID:33534698; IEA
- cpc2 (40S ribosomal protein RACK1): involved in, IMP PMID:23671279
- yih1 (protein Yih1): involved in, IBA

GO term: GCN2-mediated signaling
A series of reactions in which a signal is passed on to downstream proteins within the cell via GCN2 (also known as EIF2AK4), an intracellular protein kinase that is activated by stress signals, such as amino acid starvation.
Identifier: GO:0140469
Synonyms: EIF2AK4-mediated signaling
Parent terms: is a integrated stress response signaling
